Organism: Canis lupus familiaris
Source: Gene Ontology annotations
Aspect: biological process
Evidence codes: IEA electronic annotation

Genes annotated directly (1):
- DAG1 (dystroglycan 1): involved in, IEA

Further genes annotated to more specific terms (1):
NPR2

GO term: nerve maturation
A developmental process, independent of morphogenetic (shape) change, that is required for a nerve to attain its fully functional state.
Identifier: GO:0021682
Parent terms: is a anatomical structure maturation; part of nerve development
Child terms with annotated genes: cranial nerve maturation (1)
